# digenic Alport syndrome

Organism: Homo sapiens
Source: GenCC gene-disease validity submissions

Genes (3):
- COL4A3 (collagen type IV alpha 3 chain): supportive (autosomal dominant, Orphanet) PMID:5675912 PMID:34930753
- COL4A4 (collagen type IV alpha 4 chain): supportive (autosomal dominant, Orphanet) PMID:5675912 PMID:34930753
- COL4A5 (collagen type IV alpha 5 chain): supportive (autosomal dominant, Orphanet) PMID:5675912 PMID:34930753

Identifier: MONDO:0958104
